Phenotype: small superior vagus ganglion
Species: Mus musculus
Database: Mouse Genome Informatics, Mammalian Phenotype annotations of single-gene genotypes
Description: reduced size of the upper ganglion of the vagus nerve located at the jugular foramen
Identifier: MP:0001102
Synonyms: decreased superior vagus ganglion size; small superior vagus ganglia; small superior vagus ganglion of the vagus (X) nerve
Parent terms: is a abnormal superior vagus ganglion morphology

Genes whose perturbation gives this phenotype (16):
- 2210408I21Rik (RIKEN cDNA 2210408I21 gene): 2210408I21Rik<tm1b(EUCOMM)Wtsi>/2210408I21Rik<tm1b(EUCOMM)Wtsi>
- B2m (beta-2 microglobulin): B2m<tm1b(EUCOMM)Wtsi>/B2m<+>
- B9d2 (B9 protein domain 2): B9d2<tm1a(EUCOMM)Wtsi>/B9d2<tm1a(EUCOMM)Wtsi>
- Bfsp1 (beaded filament structural protein 1, in lens-CP94): Bfsp1<tm1b(EUCOMM)Wtsi>/Bfsp1<tm1b(EUCOMM)Wtsi>
- Casr (calcium-sensing receptor): Casr<tm1b(KOMP)Mbp>/Casr<+>
- Cdk6 (cyclin dependent kinase 6): Cdk6<tm1b(EUCOMM)Wtsi>/Cdk6<tm1b(EUCOMM)Wtsi>
- Clca1 (chloride channel accessory 1): Clca1<em2(IMPC)Mbp>/Clca1<em2(IMPC)Mbp>
- Cst3 (cystatin C): Cst3<tm1b(EUCOMM)Wtsi>/Cst3<+>
- Dnm2 (dynamin 2): Dnm2<tm1.1(KOMP)Vlcg>/Dnm2<+>
- Erbb2 (erb-b2 receptor tyrosine kinase 2): Erbb2<tm1Gne>/Erbb2<tm1Gne> PMID:9362461
- Hoxa1 (homeobox A1): Hoxa1<tm1Mrc>/Hoxa1<tm1Mrc> PMID:1346922
- Lypd6 (LY6/PLAUR domain containing 6): Lypd6<tm1b(KOMP)Wtsi>/Lypd6<+>
- Med1 (mediator complex subunit 1): Med1<tm3b(EUCOMM)Wtsi>/Med1<+>
- Panx2 (pannexin 2): Panx2<tm1b(KOMP)Wtsi>/Panx2<tm1b(KOMP)Wtsi>
- Polb (polymerase (DNA directed), beta): Polb<tm1a(KOMP)Wtsi>/Polb<tm1a(KOMP)Wtsi>
- Sun1 (Sad1 and UNC84 domain containing 1): Sun1<tm1b(EUCOMM)Wtsi>/Sun1<tm1b(EUCOMM)Wtsi>
